Organism: Mus musculus
Source: Enrichr library Allen Brain Atlas
Set type: genes expressed above or below the brain average in a brain structure
Resource: http://www.brain-map.org/

Up-regulated or higher (301):
Abcc2, Abraxas2, Adamts2, Agpat3, Aida, Aktip, Alg2, Anapc2, Angptl3, Ap2m1, Apln, Apoa1, Aqp2, Arap1, Arhgap15, Armc6, Armcx6, Aspscr1, Atad2b, Atic, Atp5pf, Atp8b1, Avl9, Bace2, Btbd2,
C19ORF52, C4ORF19, C5ORF45, C6ORF163, C8ORF82, Calcb, Calcr, Ccdc39, Ccdc51, Cct8, Cd151, Cdv3, Cep164, Cgref1, Chpf, Cibar1, Clcn5, Clcn6, Clec12b, Cln8, Cnot6, Cops5, Coro2a, Crebl2, Crip3,
Crppa, Crygn, Cstb, Ctsw, Dbh, Dct, Dcun1d1, Ddc, Dennd1b, Dgcr2, Dguok, Dipk1a, Dis3l, Dnai2, Dock11, Dok7, Dsg3, Dtx3l, E4f1, Ebpl, Edn3, Eef1akmt2, Eef1e1, Efl1, Ehd4,
Eif3f, Eml2, Exosc4, Eya3, F9, Fam184a, Fancm, Fdft1, Fen1, Fibin, Flt4, Fsip2, Fst, Fyttd1, Gadd45gip1, Gal, Galnt7, Gbp2, Gfus, Gga3, Gja3, Glrx3, Gpr143, Gpr75, Gpx3,
Gsdmd, Gsdme, Gstm3, Gtf3c6, Hadha, Hao1, Hcrtr1, Hddc2, Hectd3, Hexd, Hsdl1, Iars2, Idh1, Idi1, Ido1, Igsf10, Igsf5, Itpkc, Kcna10, Kcna3, Kcna7, Kcnj1, Kcnj12, Kcnk18, Kctd21,
KIAA0430, Kif12, Kif3a, Klf1, Krt16, Krt34, Lgr4, LOC101929469, Lrrc27, Lrrc69, Lrrtm2, Lrsam1, Lsm5, Lyg2, Mad2l1, Maoa, Marchf8, Mcam, Mex3d, Mif, Mkrn2, Mmrn2, Mrm3, Mrpl19, Msx2,
Mto1, Mtor, Mvd, Naalad2, Nbas, Nenf, Nhlh2, Nme2, Noc3l, Nod1, Npas1, Npnt, Nsdhl, Nt5c1a, Nubp1, Nxph4, Nynrin, Or10c1, Or1n2, Orc4, Osgin2, Ostc, Ovgp1, Pafah1b3, Paip2b,
Pars2, Pcgf5, Pdcl3, Peg10, Pgm1, Pgm3, Phb1, Phip, Phox2a, Phox2b, Pif1, Plekhn1, Plxna1, Rpa2, Ppargc1a, Ppef1, Ppil3, Ppp2r2a, Ppp2r2d, Prkar2a, Prkn, Prr18, Psmd5, Ptov1, Tns1,
Rab33b, Rac3, Ranbp1, Rap2c, Rbpj, Reg3a, Retsat, Rgs17, Rhbdd3, Rida, Rassf4, Rinl, Rnd1, RNF113A, Rnf220, Rps6ka6, Rraga, Rrp15, S100a10, S100a9, S1pr3, Sall1, Saxo6, Sc5d, Scamp1,
Scgb3a1, Scn4a, Scn9a, Scrib, Sec23a, Sec24b, Septin2, Shcbp1, Skap2, Slc10a4, Slc18a3, Slc1a4, Slc22a5, Slc25a17, Slc25a39, Slc26a5, Slc30a9, Slc35a3, Slc35e3, Slc4a9, Slc6a2, Slc7a5, Slc9d1, Smu1, Sncg,
Spaca3, Spmap2, Spr, Spsb2, Ss18l2, Stk32a, Surf2, Svopl, Syt3, T, Taf4, Taf5, Tank, Tbx22, Tecta, Tff3, Tgfbr1, Tmem39a, Tmem41b, Tmigd1, Tnks, Tonsl, Trappc4, Trim24, Trim7,
Tspan6, Ttc21a, Ttc23l, Ttc9c, Txndc17, Ube2v2, Ubfd1, Ubxn8, Unc13d, Unc5cl, Upp2, Usp5, Usp8, Usp9x, Uts2r, Vat1, Vegfd, VN1R4, Wdr11, Wnt6, Yars1, Yars2, Yif1b, Zcrb1, ZNF169,
Znhit1

Down-regulated or lower (300):
Aadac, Abca12, Ada, Adam11, Adam20, Aebp1, Alg3, Alpi, Ang, Ankrd22, Anpep, Ap1s3, Ap4m1, APOBEC3B, Apof, Arg1, B3galt2, Bet1, C1ORF177, C1qtnf2, C1QTNF9B, C2ORF50, C2ORF82, C3ar1, C4ORF17,
C4ORF47, C9ORF131, C9ORF43, Calml4, Cav3, Ccng1, Cct6b, Cd109, Cd300e, Cd46, Cdc20, Cdh1, Cdk20, Cecr2, Cenpk, Cfap65, Cfb, Chpt1, Cinp, Cldn19, Col22a1, Commd1, Coq8b, Cox7a1, Crabp2,
Cradd, Crip1, Crls1, Cry1, Cst11, Cyb5r2, Cyp26a1, Dcxr, DEFB116, Dennd10, Dmbt1, Dmrtb1, Dnase2a, Dpep1, DUSP13, Dydc1, Dytn, Eef2kmt, Efhd1, En2, Hlf, Ephx3, Ermap, Esm1, Exoc6,
Fam110d, Fam162b, Fam20a, Fasl, Fblim1, Fbxo6, Fermt1, Fgf21, Fgf4, Fmo5, Fscn3, Gbp7, Gdf2, Gfpt2, Gin1, Gk, Gngt1, Gp6, Gpr15, Gpr33, Gpx7, Grap2, Gsc2, Gtf2a2, Gzma,
H2ac15, Haus4, Hif3a, Hk3, Hpx, Hscb, Htr5a, Icam2, Ift70b, Il13ra1, Il16, Il17re, Il34, Inhbc, Itga11, Itga8, Izumo1r, Kcnh6, Kcnk7, KIAA1804, Kif11, Kirrel2, Klhl31, Klk12, Klrb1,
Kmo, Krcc1, Krt1, Krt15, Krt40, Krtcap3, L3mbtl3, Large2, Lcn6, Lcn8, Limk1, Lipg, Llgl2, LOC101929327, Lpar5, Lrit1, Lrr1, Lrrc30, Lsm6, Lum, Ly6g5c, Lypd4, Mab21l3, Map7d3, Marchf1,
Mbl2, Mboat1, Mcoln2, Med7, Mettl22, Mfrp, Mki67, Mkrn1, Mmp21, Morn3, Mpg, Mpzl2, Mpzl3, Mtbp, Mtfr1, Mybpc2, Myl12b, Myod1, Myom3, Nalcn, Nat8b-ps, Necap2, Nek11, Ninj2, Nupr1,
Nxph2, Odad2, Odad4, Oip5, Or10w1, OR11L1, OR1S1, Or4e2, Or4k2, Or51d1, Or6a2, OR7C1, Or9a2, P3h3, Pabpc4l, Pard6g, Parp9, Pate2, Pbx1, Pcdha2, Pcdhga7, Pdx1, Pkn2, Plek, Plek2,
Plekhf1, Plxnc1, Pnliprp2, Pou4f3, Ppp1r42, Prelid2, Prkca, Proc, Ptpmt1, Ptpn7, Pwp1, Rad51ap1, Rad9b, Ramp1, Rangrf, Rbbp8, Rbp3, Reg3g, Retn, Rfc4, Rgs9bp, Rnase13, Rnf169, Cd36, Scgb3a2,
Scn3a, Serpina7, Sh3bp2, Sh3yl1, Slc14a2, Slc26a3, Slc39a12, Slc44a3, Slc44a4, Slc47a1, Slc4a1ap, Slc6a19, Slc7a11, Slc9a3, SLCO1B3, Smagp, Smtn, Snta1, Spam1, Spata1, Srpk3, Suclg2, Sult1b1, Susd5, Tagln2,
TAS2R13, Tas2r142-ps5, Tas2r146-ps1, Tceal7, Ticam1, Timp1, Tinagl1, Tm9sf1, Tmem107, Tmem144, Tmem181a, Tmem196, Tmem79, Tmprss11f, Tnfrsf11b, Tnip3, Trem1, Trib3, Trim50, Trip13, Trp53rkb, Ttll3, Ttpa, Txndc8, Ubxn2a,
Unc5c, Unk, Upk3b, Usp43, Vamp7, Vwa3a, Vwde, Wbp2nl, Wdr86, Wdsub1, Xrcc4, Zbtb22, Zbtb37, Zdhhc12, Zdhhc18, Zfp354a, Zfp473, Zg16, Zic4, Zkscan17, ZNF384, ZNF7, ZNF705A, ZNF778, Zpld1

Gene list: Subceruleus nucleus
